Gene set: rRNA binding (GO:0019843)
Species: Caenorhabditis elegans
Database: WormEnrichr library GO Molecular Function AutoRIF Predicted zscore
Set type: genes predicted for the term from their co-expression with genes already linked to it

Genes (200):
C16C8.12, ntl-2.2, marc-3, Y18D10A.11, ima-1, hxk-1, skr-17, ubxn-6, chin-1, dvc-1, nemp-1, nos-1, tbc-20, F31F6.2, mrp-4, W05F2.3, kin-4, gln-5, uba-1, zipt-7.1, swah-1, atx-3, C04B4.2, F33E11.2, apx-1,
cpna-3, gldi-5, mip-2, plin-1, K12D12.5, Y65A5A.2, daz-1, rpt-1, pos-1, F41G3.6, srdf-3, gpd-1, W08F4.3, F35C11.5, hrde-1, gpd-4, rmh-1, orc-1, T01C3.3, glp-1, cyk-7, air-1, F56C9.3, C27C12.3, puf-7,
K09E3.7, T24D1.3, sqv-7, slfl-5, era-1, oma-2, Y43E12A.3, mes-1, hmg-12, puf-6, mip-1, lotr-1, meg-2, egg-3, rcor-1, puf-3, cyb-2.2, oops-1, ent-5, samp-1, C16C10.1, H04D03.2, cdc-25.1, F26G5.1, let-99,
pup-2, wee-1.3, Y50D4C.6, daf-18, zyg-11, D1044.6, ZK616.5, picc-1, wago-1, T12G3.6, ooc-3, cdc-48.1, ptr-2, inx-22, tcab-1, memi-1, zwl-1, ifet-1, cey-3, R07B7.2, ztf-1, B0261.7, pgm-3, F19B10.5, tdpt-1,
F55A11.7, tdc-1, puf-5, gon-14, cpg-1, puf-11, num-1, prom-1, sup-17, C08F8.3, mex-5, ima-2, wago-4, W06B4.1, pie-1, snpc-1.2, pgap-1, C27D9.1, R04D3.3, mina-1, sip-1, pzf-1, ari-1.4, spn-4, meg-4,
cey-2, hop-1, gld-3, tbc-2, mre-11, gld-4, memi-3, sun-1, rnp-8, gras-1, xnd-1, abi-1, memi-2, F02E8.4, mex-6, acs-13, ran-3, W05F2.6, C50B6.3, puf-10, car-1, rpn-5, C50E3.5, neg-1, deps-1,
bath-30, wdr-5.3, wdr-4, cgh-1, hpo-40, T13F2.6, F07H5.10, npp-9, egg-1, ZC53.1, Y73B3A.1, meg-3, egg-4, gla-3, zif-1, egg-6, F18A1.7, larp-5, dgtr-1, syp-5, gyg-2, R02F2.4, T22D1.5, mex-1, F23D12.2,
cpar-1, rad-54.L, tbx-36, Y73B6BL.23, pdp-1, F56C9.6, trcs-2, usip-1, cpb-3, pph-4.2, rml-1, meg-1, fbxa-170, trcs-1, F31F6.1, cyb-2.1, gex-5, cbd-1, hrde-2, sqv-5, ced-3, eif-2A, fsn-1, tbp-1, F48A11.4
